microRNA set: Ing3
Species: Mus musculus
Database: miEAA, miRTarBase mature

microRNAs (8):
mmu-miR-297a-5p, mmu-miR-340-5p, mmu-miR-381-3p, mmu-miR-466l-3p, mmu-miR-467b-5p, mmu-miR-467e-5p, mmu-miR-467h, mmu-miR-539-3p
